Organism: Homo sapiens
Source: Enrichr library lncHUB lncRNA Co-Expression
Set type: genes whose expression correlates most with the named gene across public RNA-seq samples
Resource: https://amp.pharm.mssm.edu/lnchub/

Genes (100):
- ABHD1 (abhydrolase domain containing 1)
- ABHD8 (abhydrolase domain containing 8)
- ACYP2 (acylphosphatase 2)
- ALKBH4 (alkB homolog 4, lysine demethylase)
- ALKBH7 (alkB homolog 7, RNA demethylase)
- ANKRD13C-DT (ANKRD13C divergent transcript)
- AP1M1 (adaptor related protein complex 1 subunit mu 1)
- ARMC12 (armadillo repeat containing 12)
- ATOX1 (antioxidant 1 copper chaperone)
- B3GAT3 (beta-1,3-glucuronyltransferase 3)
- BFSP2 (beaded filament structural protein 2)
- C11orf68 (chromosome 11 open reading frame 68)
- C16orf86 (chromosome 16 open reading frame 86)
- C16orf95 (chromosome 16 open reading frame 95)
- C1orf122 (chromosome 1 open reading frame 122)
- C1orf50 (chromosome 1 open reading frame 50)
- C6orf52 (chromosome 6 open reading frame 52)
- CAMTA1 (calmodulin binding transcription activator 1)
- CBY3 (chibby family member 3)
- CCDC106 (coiled-coil domain containing 106)
- CCDC167 (coiled-coil domain containing 167)
- CDK5 (cyclin dependent kinase 5)
- CUEDC2 (CUE domain containing 2)
- CUTA (cutA divalent cation tolerance homolog)
- CZIB (CXXC motif containing zinc binding protein)
- DNAJC30 (DnaJ heat shock protein family (Hsp40) member C30)
- EEF1AKMT1 (EEF1A lysine methyltransferase 1)
- ERI3 (ERI1 exoribonuclease family member 3)
- FAHD2A (fumarylacetoacetate hydrolase domain containing 2A)
- FAM229B (family with sequence similarity 229 member B)
- FBXO44 (F-box protein 44)
- FDX2 (ferredoxin 2)
- FIS1 (fission, mitochondrial 1)
- FMC1 (formation of mitochondrial complex V assembly factor 1)
- FN3K (fructosamine 3 kinase)
- GALK1 (galactokinase 1)
- GATD3B
- GCDH (glutaryl-CoA dehydrogenase)
- GPANK1 (G-patch domain and ankyrin repeats 1)
- GPR137 (G protein-coupled receptor 137)
- GRHPR (glyoxylate and hydroxypyruvate reductase)
- HEXIM2 (HEXIM P-TEFb complex subunit 2)
- HINT2 (histidine triad nucleotide binding protein 2)
- HSD11B1L (hydroxysteroid 11-beta dehydrogenase 1 like)
- IDNK (IDNK gluconokinase)
- IFI27L1 (interferon alpha inducible protein 27 like 1)
- LIN37 (lin-37 DREAM MuvB core complex component)
- LSM10 (LSM10, U7 small nuclear RNA associated)
- LY86 (lymphocyte antigen 86)
- MARCHF2 (membrane associated ring-CH-type finger 2)
- MBLAC1 (metallo-beta-lactamase domain containing 1)
- MCRIP1 (MAPK regulated corepressor interacting protein 1)
- MECR (mitochondrial trans-2-enoyl-CoA reductase)
- MON1A (MON1 vesicular trafficking associated A)
- MOSPD3 (motile sperm domain containing 3)
- MRPL24 (mitochondrial ribosomal protein L24)
- MSRB2 (methionine sulfoxide reductase B2)
- NDUFA7 (NADH:ubiquinone oxidoreductase subunit A7)
- NDUFAF8 (NADH:ubiquinone oxidoreductase complex assembly factor 8)
- NT5M (5',3'-nucleotidase, mitochondrial)
- NUDT6 (nudix hydrolase 6)
- OCEL1 (occludin/ELL domain containing 1)
- PCYT2 (phosphate cytidylyltransferase 2, ethanolamine)
- PDE6D (phosphodiesterase 6D)
- PDXP (pyridoxal phosphatase)
- PEX39 (peroxisomal biogenesis factor 39)
- PMVK (phosphomevalonate kinase)
- POLR2J (RNA polymerase II subunit J)
- PPP1R3F (protein phosphatase 1 regulatory subunit 3F)
- PRADC1 (protease associated domain containing 1)
- RABEPK (Rab9 effector protein with kelch motifs)
- RFNG (RFNG O-fucosylpeptide 3-beta-N-acetylglucosaminyltransferase)
- RHCE (Rh blood group CcEe antigens)
- RNF25 (ring finger protein 25)
- SGF29 (SAGA complex associated factor 29)
- SH2B2 (SH2B adaptor protein 2)
- SMIM11B
- SOD1 (superoxide dismutase 1)
- STKLD1 (serine/threonine kinase like domain containing 1)
- TACO1 (translational activator of cytochrome c oxidase I)
- TAF6L (TATA-box binding protein associated factor 6 like)
- TCEA2 (transcription elongation factor A2)
- THAP8 (THAP domain containing 8)
- TPGS1 (tubulin polyglutamylase complex subunit 1)
- TSR3 (TSR3 ribosome maturation factor)
- TZMP1 (transition zone microprotein 1)
- UBE2D4 (ubiquitin conjugating enzyme E2 D4)
- UBL7 (ubiquitin like 7)
- UCK1 (uridine-cytidine kinase 1)
- UFSP1 (UFM1 specific peptidase 1)
- UROD (uroporphyrinogen decarboxylase)
- USE1 (unconventional SNARE in the ER 1)
- VCF2 (VCP nuclear cofactor family member 2)
- VPS37D (VPS37D subunit of ESCRT-I)
- YBEY (ybeY metalloendoribonuclease)
- ZMAT5 (zinc finger matrin-type 5)
- ZNF358 (zinc finger protein 358)
- ZNF414 (zinc finger protein 414)
- ZNF843 (zinc finger protein 843)
- ZNHIT1 (zinc finger HIT-type containing 1)

Gene list: USP12-AS2
